Organism: Caenorhabditis elegans
Source: TF2DNA, genes with a predicted binding site upstream (part 4 of 4)

Predicted targets, continued:
str-247, str-252, str-253, str-255, str-256, str-257, str-258, str-261, str-263, str-265, str-28, str-3, str-31, str-32, str-33, str-37, str-38, str-41, str-43, str-44, str-45, str-46, str-5, str-52, str-55,
str-56, str-57, str-6, str-61, str-63, str-64, str-68, str-7, str-71, str-74, str-76, str-79, str-81, str-82, str-83, str-84, str-85, str-87, str-88, str-9, str-90, str-93, str-97, str-99, strl-1,
strt-10, subs-4, sucg-1, such-1, sucl-2, suco-1, suds-3, suex-1, sul-2, sulp-1, sulp-2, sulp-5, sulp-7, sun-1, suox-1, sup-10, sup-12, sup-18, sup-26, sup-35, sup-36, sup-37, sup-46, sups-1, sur-2,
sur-5, sur-6, sur-7, suro-1, sut-2, sut-6, svct-1, svh-1, svh-11, swan-1, swd-2.1, swd-2.2, swip-10, sws-1, swsn-2.2, swsn-3, swsn-4, swsn-7, swt-2, swt-5, syd-1, syd-2, syd-9, syg-1, syg-2,
sym-1, syp-1, syp-3, syp-4, syp-5, syp-6, sys-1, syx-16, syx-17, syx-18, syx-5, syx-7, szy-2, szy-20, szy-5, T01C3.11, T01D1.4, T01D1.7, T01D1.8, T01D3.3, T01D3.6, T01E8.1, T01G1.2, T01G5.7, T01G6.10,
T01H3.2, T01H3.5, T02B11.6, T02B11.8, T02B11.9, T02C1.1, T02C5.1, T02D1.4, T02E1.2, T02E1.6, T02E1.7, T02E1.8, T02E9.5, T02E9.6, T02G5.11, T02G5.15, T02G5.4, T02G5.7, T02G6.11, T02G6.3, T02G6.4, T02G6.5, T02H6.10, T02H6.3, T02H6.4,
T02H6.5, T02H6.6, T02H6.7, T02H6.9, T03D3.5, T03E6.2, T03F1.11, T03F1.12, T03F1.6, T03F6.10, T03F6.4, T03F6.6, T03F7.5, T03F7.7, T03G11.10, T03G11.9, T03G6.1, T03G6.3, T04A11.1, T04A11.2, T04A11.4, T04A11.5, T04A6.2, T04A8.13, T04A8.18,
T04A8.7, T04A8.8, T04B2.7, T04B2.8, T04C10.3, T04C12.1, T04C12.11, T04C12.7, T04C12.9, T04C9.2, T04D3.8, T04F3.1, T04F3.5, T04F8.2, T04F8.3, T04G9.6, T04G9.7, T05A1.5, T05A12.6, T05A7.1, T05A7.11, T05A7.3, T05A7.6, T05A7.7, T05A8.2,
T05B4.10, T05B4.12, T05B4.8, T05B4.9, T05C12.1, T05C12.11, T05C12.4, T05C12.8, T05C3.6, T05D4.2, T05E12.3, T05E12.6, T05E12.9, T05E7.1, T05E7.4, T05F1.13, T05F1.15, T05F1.2, T05F1.8, T05F1.9, T05G5.5, T05H10.1, T05H10.8, T06A4.1, T06C10.3,
T06D4.1, T06D4.2, T06E4.5, T06E6.15, T06E8.2, T06F4.3, T06G6.3, T06G6.4, T06G6.5, T06H11.2, T07A5.7, T07A9.12, T07A9.15, T07C12.10, T07C4.3, T07D10.1, T07D10.3, T07D3.2, T07D3.3, T07D3.6, T07D3.9, T07D4.2, T07D4.5, T07F10.3, T07F12.1,
T07F12.2, T07F8.1, T07F8.4, T07H3.7, T07H3.8, T07H6.4, T08A9.13, T08B2.12, T08B2.15, T08B2.4, T08B6.9, T08D2.4, T08D2.5, T08E11.1, T08E11.8, T08G11.2, T08G2.2, T08G3.11, T08G3.6, T08G5.7, T08H4.2, T09A12.1, T09A5.14, T09A5.4, T09A5.5,
T09B4.2, T09B4.3, T09B4.4, T09B4.5, T09B4.8, T09B9.1, T09B9.3, T09B9.4, T09D3.3, T09D3.9, T09E11.10, T09E11.12, T09E11.3, T09E11.6, T09E11.9, T09F3.5, T09F5.1, T09F5.10, T09F5.12, T09F5.20, T10B10.9, T10B11.4, T10B11.6, T10B5.10, T10B5.2,
T10B5.4, T10B5.7, T10C6.10, T10C6.16, T10C6.2, T10C6.7, T10D4.1, T10D4.6, T10D4.7, T10E9.1, T10E9.4, T10E9.5, T10G3.1, T10G3.3, T10G3.4, T10G3.8, T10H4.13, T10H9.1, T11B7.2, T11F8.1, T11F8.5, T11F9.10, T11F9.21, T11F9.22, T11F9.7,
T11G6.2, T11G6.4, T11G6.5, T12A2.3, T12A2.5, T12A7.10, T12A7.2, T12A7.6, T12A7.7, T12A7.9, T12B3.3, T12E12.6, T12G3.2, T13A10.2, T13B5.9, T13C2.2, T13C2.7, T13C5.2, T13C5.3, T13C5.9, T13F2.4, T13F3.9, T13G4.7, T13H5.1, T14B1.1,
T14B4.3, T14B4.5, T14B4.8, T14E8.2, T14F9.2, T14G10.8, T14G11.1, T14G12.11, T14G12.6, T14G8.3, T14G8.4, T15B12.2, T15B7.10, T15B7.14, T15B7.15, T15B7.17, T15B7.8, T15D6.1, T15D6.11, T15D6.5, T15D6.8, T16A1.5, T16D1.1, T16G1.13, T16G1.18,
T16G1.2, T16G1.3, T16G1.5, T16G1.6, T16G1.7, T16G1.9, T16G12.4, T16G12.6, T16G12.7, T16G12.8, T16G12.9, T16H12.13, T16H12.2, T16H12.3, T17A3.12, T18D3.1, T18D3.5, T18D3.6, T18D3.9, T19A5.3, T19A6.4, T19B10.2, T19C3.2, T19C3.4, T19C3.5,
T19C4.1, T19C4.24, T19C9.10, T19C9.8, T19D12.10, T19D12.2, T19D12.4, T19D12.6, T19H12.12, T19H12.2, T19H5.4, T20B12.3, T20B12.4, T20B12.5, T20B3.1, T20B3.14, T20B5.2, T20B6.2, T20D3.11, T20D3.6, T20D4.15, T20D4.16, T20D4.19, T20D4.20, T20D4.4,
T20D4.7, T20D4.8, T20D4.9, T20F5.4, T20F5.7, T20F5.8, T20F7.1, T20G5.9, T20H12.1, T21B10.3, T21B10.4, T21B4.15, T21B6.3, T21C12.8, T21C9.13, T21C9.6, T21C9.9, T21D12.12, T21D9.2, T21E12.5, T21E3.2, T21E8.5, T21E8.6, T21E8.7, T21H3.5,
T21H8.5, T22B2.3, T22B3.3, T22B7.3, T22B7.7, T22B7.8, T22C1.11, T22C1.8, T22C1.9, T22C8.1, T22C8.3, T22C8.4, T22C8.6, T22D1.6, T22E5.6, T22F3.10, T22F3.11, T22F3.12, T22F3.2, T22F3.7, T22F3.8, T22F7.3, T22F7.5, T22H2.4, T23B3.6,
T23B5.3, T23D5.3, T23D5.8, T23D8.3, T23E1.1, T23E1.3, T23E7.6, T23F2.2, T23F2.5, T23F6.3, T23F6.5, T23G11.1, T23G11.4, T23G11.7, T23G4.127, T23G5.2, T23H2.3, T24A6.16, T24A6.17, T24A6.20, T24A6.7, T24B8.3, T24B8.4, T24B8.7, T24C12.3,
T24C12.4, T24C2.5, T24C4.3, T24D1.3, T24D5.1, T24D5.3, T24D5.5, T24D8.6, T24E12.11, T24E12.2, T24F1.4, T24F1.7, T24G10.2, T24H10.5, T24H7.2, T24H7.8, T25B2.1, T25B2.2, T25B2.3, T25B2.4, T25B6.3, T25B6.4, T25B6.5, T25B9.1, T25B9.3,
T25B9.4, T25B9.5, T25B9.6, T25D1.2, T25D10.1, T25D3.3, T25D3.4, T25F10.3, T25F10.4, T25G12.11, T25G12.6, T25G3.1, T25G3.3, T26A5.2, T26A5.6, T26A8.3, T26A8.4, T26C11.2, T26C11.3, T26C11.8, T26C11.9, T26C12.2, T26C12.3, T26C5.2, T26C5.4,
T26E3.10, T26E3.5, T26E4.18, T26E4.3, T26E4.7, T26H10.2, T26H5.11, T26H5.8, T26H5.9, T26H8.4, T26H8.5, T27A1.2, T27A10.2, T27A10.5, T27A8.3, T27A8.7, T27C5.10, T27E4.7, T27E7.1, T27E7.3, T27E7.4, T27E7.9, T27E9.6, T27F6.6, T27F6.7,
T27F6.8, T27F7.12, T28A11.13, T28A11.16, T28A11.18, T28A11.19, T28A11.2, T28A11.20, T28A11.4, T28A8.2, T28A8.3, T28A8.4, T28A8.5, T28A8.6, T28A8.8, T28B11.1, T28B4.2, T28B8.1, T28B8.4, T28C12.2, T28C12.5, T28C6.10, T28C6.3, T28D6.4, T28D9.1,
T28D9.11, T28D9.4, T28F2.1, T28F3.5, T28F3.8, T28F3.9, T28F4.1, T28F4.3, T28F4.6, T28H10.1, T28H11.7, T28H11.8, tab-1, tac-1, tads-1, taf-1, taf-12, taf-2, taf-4, taf-5, taf-8, tag-123, tag-124, tag-131, tag-151,
tag-164, tag-18, tag-191, tag-196, tag-234, tag-250, tag-266, tag-267, tag-272, tag-276, tag-280, tag-290, tag-293, tag-294, tag-307, tag-321, tag-322, tag-325, tag-329, tag-335, tag-340, tag-342, tag-343, tag-353, tag-4,
tag-51, tag-65, tag-72, tag-77, tag-89, tam-1, tank-1, tap-1, tars-1, tasp-1, tass-1, tat-1, tat-2, tat-3, tat-4, tat-5, tat-6, tax-2, tax-6, tba-1, tba-2, tba-5, tba-6, tba-7, tba-9,
tbb-1, tbb-4, tbc-1, tbc-12, tbc-13, tbc-14, tbc-16, tbc-18, tbc-19, tbc-2, tbc-20, tbc-3, tbc-7, tbc-8, tbc-9, tbca-1, tbcb-1, tbcc-1, tbcd-1, tbce-1, tbp-1, tbx-30, tbx-32, tbx-33, tbx-36,
tbx-37, tbx-39, tbx-42, tbx-43, tbx-7, tcab-1, tceb-3, tcer-1, tcl-2, tct-1, tdc-1, tdo-2, tdpo-1, tdrd-3, tebp-1, tebp-2, teg-1, teg-4, ten-1, tent-5, tes-1, test-1, tex-2, tfg-1, tftc-1,
tftc-5, tgn-38, tgt-1, thk-1, thn-1, thn-4, thn-6, thoc-1, thoc-3, thoc-5, thoc-7, tiar-1, tif-1A, timm-17B.2, tin-10, tin-44, tin-9.1, tipn-1, tir-1, tkr-1, tkr-3, tkt-1, tlf-1, tlk-1, tmbi-4,
tmc-1, tmc-2, tmd-2, tmed-12, tmed-13, tmed-3, tmed-4, tmem-135, tmem-145, tmem-189, tmem-208, tmem-231, tmem-24, tmem-258, tmie-1, tmyb-1, tns-1, tnsl-1, tnt-2, tnt-3, tnt-4, toca-1, toca-2, toe-1, toe-2,
toe-4, tomm-40, tomm-7, tor-1, tost-1, tph-1, tpk-1, tpp-2, tppp-1, tps-1, tps-2, tpst-1, tpxl-1, tra-2, tra-3, trak-1, tram-1, trap-2, trap-3, trap-4, trcs-1, trd-1, tre-1, tre-2, tre-3,
tres-1, trf-2, trh-1, tric-1B.2, trim-21, trm-1, trm-61A, trmt-10C.2, trp-4, trpa-1, trpa-2, trpl-2, trpl-4, trpl-5, trpp-1, trpp-11, trpp-12, trpp-5, trpp-9, trt-1, trx-1, trx-2, trx-3, trx-5, trxr-2,
try-1, try-10, try-11, try-14, try-15, try-16, try-3, try-5, try-6, try-7, try-8, tsct-1, tsct-2, tsen-2, tsen-34, tsfm-1, tsg-101, tsp-1, tsp-11, tsp-13, tsp-14, tsp-18, tsp-2, tsp-21, tsp-3,
tsp-4, tsp-5, tsp-7, tsp-9, tspo-1, tsr-2, ttbk-2.2, ttbk-3, ttbk-8.1, ttc-36, ttc-37, ttc-4, ttc-5, tth-1, ttll-11, ttll-12, ttll-15, ttll-4, ttll-9, ttn-1, ttr-1, ttr-10, ttr-14, ttr-16, ttr-18,
ttr-19, ttr-2, ttr-23, ttr-24, ttr-26, ttr-28, ttr-30, ttr-31, ttr-35, ttr-36, ttr-37, ttr-4, ttr-40, ttr-42, ttr-43, ttr-45, ttr-46, ttr-49, ttr-52, ttr-53, ttr-55, ttr-56, ttr-58, ttr-59, ttr-7,
ttr-8, ttyh-1, tub-2, tufm-1, tut-1, twk-10, twk-11, twk-12, twk-13, twk-16, twk-17, twk-18, twk-20, twk-21, twk-23, twk-24, twk-26, twk-28, twk-29, twk-31, twk-32, twk-33, twk-40, twk-42, twk-43,
twk-44, twk-48, twk-5, twk-6, twk-7, twk-8, twk-9, twnk-1, txbp-3, txdc-12.1, txdc-12.2, txdc-15, txdc-17, txdc-9, txl-1, txt-10, txt-12, txt-18, txt-19, txt-3, txt-4, txt-9, tyms-1, tyr-1, tyr-4,
tyra-2, tyra-3, uad-2, uaf-1, uba-1, ubc-1, ubc-12, ubc-19, ubc-20, ubc-21, ubc-22, ubc-25, ubc-3, ubc-8, ubc-9, ubh-1, ubh-3, ubh-4, ubl-5, ubq-2, ubql-1, ubxn-1, ubxn-2, ubxn-5, ubxn-6,
ucp-4, ucr-2.1, ucr-2.2, uev-3, ufc-1, ufd-1, ufd-2, ufd-3, uggt-2, ugt-10, ugt-12, ugt-13, ugt-14, ugt-18, ugt-19, ugt-20, ugt-21, ugt-24, ugt-27, ugt-30, ugt-31, ugt-32, ugt-33, ugt-34, ugt-35,
ugt-36, ugt-38, ugt-39, ugt-4, ugt-42, ugt-43, ugt-44, ugt-46, ugt-47, ugt-50, ugt-52, ugt-53, ugt-56, ugt-57, ugt-59, ugt-60, ugt-61, ugt-67, ugt-7, ugt-9, ule-1, ule-3, ule-5, ulp-1, ulp-5,
umps-1, unc-1, unc-103, unc-104, unc-11, unc-112, unc-115, unc-119, unc-120, unc-122, unc-13, unc-130, unc-132, unc-14, unc-16, unc-17, unc-18, unc-2, unc-22, unc-25, unc-26, unc-27, unc-3, unc-34, unc-37,
unc-39, unc-40, unc-41, unc-43, unc-45, unc-46, unc-47, unc-49, unc-5, unc-50, unc-52, unc-53, unc-54, unc-55, unc-58, unc-59, unc-61, unc-62, unc-68, unc-7, unc-71, unc-75, unc-77, unc-78, unc-83,
unc-84, unc-85, unc-86, unc-87, unc-94, unc-95, unc-96, uncp-18, unk-1, urb-1, uri-1, usip-1, usp-14, usp-4, usp-48, usp-5, usp-50, usp28, utx-1, uvs-1, vab-10, vab-2, vab-23, vab-3, vab-7,
vab-9, vacl-14, valv-1, vamp-7, vamp-8, vars-1, vav-1, VB0393L.2, VB0395L.1, vbh-1, VC27A7L.1, VC5.1, VC5.2, vem-1, vep-1, vep-2, ver-2, vet-1, vet-2, VF13D12L.3, vgln-1, vglu-3, vha-1, vha-10, vha-11,
vha-13, vha-14, vha-16, vha-17, vha-19, vha-3, vha-4, vha-5, vha-8, vhl-1, viro-2, vit-1, vit-2, vit-4, vit-6, vmo-1, vms-1, vps-11, vps-13A, vps-13D, vps-15, vps-18, vps-20, vps-22, vps-32.2,
vps-33.2, vps-34, vps-35, vps-37, vps-41, vps-50, vps-52, vps-53, vps-60, vsra-1, vti-1, VW02B12L.2, VY10G11R.1, VY35H6BL.1, W01A11.1, W01A8.2, W01A8.6, W01A8.8, W01B11.1, W01B11.6, W01B6.5, W01C8.1, W01C9.1, W01C9.2, W01D2.3,
W01D2.6, W01H2.2, W02A2.8, W02B12.16, W02B3.3, W02B3.4, W02B8.1, W02D3.12, W02D3.4, W02D7.11, W02D7.12, W02D7.4, W02D7.5, W02D7.6, W02D7.8, W02D9.6, W02D9.7, W02D9.9, W02F12.2, W02F12.8, W02G9.4, W02H3.3, W02H5.10, W02H5.12, W02H5.2,
W03A5.2, W03A5.4, W03B1.5, W03C9.1, W03C9.2, W03C9.6, W03C9.8, W03D2.6, W03D2.9, W03D8.10, W03D8.11, W03D8.2, W03D8.3, W03D8.5, W03D8.7, W03D8.8, W03D8.9, W03F8.4, W03F8.6, W03F9.1, W03F9.11, W03F9.2, W03F9.3, W03F9.4, W03G1.8,
W03G11.2, W03G11.3, W04A4.3, W04A8.1, W04A8.3, W04A8.5, W04B5.1, W04B5.2, W04B5.3, W04B5.5, W04B5.6, W04C9.2, W04C9.4, W04C9.5, W04E12.2, W04E12.3, W04E12.4, W04E12.5, W04G3.10, W04G3.12, W04G3.13, W04G3.5, W04G5.10, W04G5.3, W04G5.4,
W04G5.5, W04G5.7, W04H10.1, W04H10.6, W05B10.6, W05B2.2, W05E10.5, W05F2.4, W05F2.7, W05F2.8, W05H12.1, W05H12.2, W05H12.4, W05H5.1, W05H7.1, W05H7.2, W05H9.2, W05H9.3, W06A11.1, W06A7.2, W06A7.4, W06B4.1, W06D11.1, W06D11.2, W06D11.5,
W06D12.6, W06E11.1, W06F12.2, W06F12.3, W06G6.10, W06G6.11, W06G6.21, W06G6.9, W06H8.6, W07A12.4, W07E11.1, W07E6.5, W07G4.1, W07G4.2, W07G4.7, W08A12.2, W08A12.3, W08E12.7, W08E12.9, W08E3.4, W08F4.1, W08F4.10, W08F4.11, W08F4.12, W08F4.13,
W08F4.3, W08G11.1, W08G11.5, W09B6.4, W09B7.3, W09C2.10, W09C2.9, W09C3.4, W09C3.7, W09C3.8, W09C5.1, W09D10.5, W09D6.1, W09D6.5, W09G12.10, W09G12.9, W09G3.1, W09G3.6, W09H1.1, W09H1.3, W10C6.2, W10C8.4, W10C8.6, W10D9.2, W10G11.1,
W10G11.2, W10G6.1, wago-1, wago-10, wago-11, wago-2, wago-4, wago-5, wah-1, wapl-1, warf-1, wbp-11, wbp-2, wbp-4, wdfy-2, wdr-12, wdr-20, wdr-23, wdr-37, wdr-46, wdr-48, wdr-5.2, wdr-5.3, wdr-54, wdr-83,
wee-1.1, wee-1.3, wht-1, wht-2, wht-3, wht-5, wht-6, wht-7, wip-1, wnk-1, wrb-1, wrk-1, wrn-1, wrt-1, wrt-10, wrt-4, wrt-5, wrt-6, wrt-7, wrt-9, wshc-2, wshc-4, wshc-5, wsp-1, wve-1,
xbp-1, xbx-1, xbx-3, xbx-5, xnd-1, xnp-1, xol-1, xpa-1, xpf-1, xpg-1, xpo-2, xpo-3, xpo-7, xrn-2, xtr-2, xxxp-1, Y102A11A.1, Y102A11A.3, Y102A11A.5, Y102A5C.2, Y102A5C.4, Y102A5C.40, Y102E9.6, Y102F5A.1, Y104H12D.2,
Y105C5A.1, Y105C5A.1268, Y105C5A.1269, Y105C5A.1270, Y105C5A.1272, Y105C5A.1274, Y105C5A.24, Y105C5A.508, Y105C5A.9, Y105C5B.1413, Y105C5B.1418, Y105C5B.15, Y105C5B.17, Y105C5B.18, Y105C5B.20, Y105C5B.3, Y105C5B.5, Y105C5B.8, Y105C5B.9, Y105E8A.1, Y105E8A.11, Y105E8A.14, Y105E8A.20, Y105E8A.24, Y105E8A.27,
Y105E8A.28, Y105E8A.32, Y105E8B.7, Y106G6A.4, Y106G6D.1, Y106G6D.2, Y106G6D.3, Y106G6D.4, Y106G6D.8, Y106G6G.1, Y106G6G.2, Y106G6H.13, Y106G6H.14, Y106G6H.16, Y106G6H.8, Y106G6H.9, Y108F1.5, Y10G11A.1, Y10G11A.90, Y110A2AL.10, Y110A2AL.2, Y110A2AL.5, Y110A2AR.1, Y110A7A.21, Y110A7A.7,
Y111B2A.21, Y111B2A.27, Y113G7A.12, Y113G7A.22, Y113G7B.11, Y113G7B.12, Y113G7B.28, Y113G7C.1, Y116A8A.150, Y116A8A.2, Y116A8A.6, Y116A8A.7, Y116A8B.4, Y116A8C.1, Y116A8C.19, Y116A8C.20, Y116A8C.23, Y116A8C.25, Y116A8C.27, Y116A8C.29, Y116A8C.33, Y116A8C.43, Y116A8C.463, Y116A8C.467, Y116F11A.1,
Y116F11B.11, Y116F11B.13, Y116F11B.8, Y119C1A.1, Y119C1B.10, Y119C1B.11, Y119C1B.3, Y119D3B.14, Y11D7A.19, Y11D7A.5, Y11D7A.8, Y13C8A.1, Y13C8A.2, Y13C8A.4, Y14H12A.1, Y14H12A.2, Y14H12B.1, Y14H12B.2, Y15E3A.3, Y15E3A.4, Y16B4A.2, Y17D7B.2, Y17D7C.1, Y17D7C.6, Y17G7B.12,
Y17G7B.18, Y17G7B.19, Y17G7B.22, Y17G7B.23, Y17G7B.8, Y17G9A.3, Y17G9B.2, Y17G9B.4, Y17G9B.5, Y17G9B.8, Y18D10A.11, Y18D10A.2, Y18D10A.22, Y18H1A.11, Y18H1A.15, Y18H1A.2, Y18H1A.4, Y19D10A.1, Y19D10A.10, Y19D10A.16, Y19D10A.17, Y19D10A.2, Y19D10A.4, Y19D10A.5, Y19D10A.6,
Y19D10A.8, Y19D10B.4, Y19D10B.6, Y1A5A.2, Y1B5A.1, Y20C6A.1, Y20F4.4, Y20F4.8, Y22D7AL.10, Y22D7AL.3, Y22D7AL.4, Y22D7AL.6, Y22D7AR.12, Y22D7AR.2, Y22D7AR.6, Y22F5A.11, Y23H5B.12, Y23H5B.2, Y23H5B.3, Y24D9A.5, Y24D9A.6, Y24D9B.1, Y25C1A.6, Y25C1A.7, Y25C1A.8,
Y26D4A.17, Y26D4A.3, Y26E6A.3, Y26G10.4, Y26G10.6, Y27F2A.6, Y2H9A.4, Y2H9A.6, Y32B12A.5, Y32B12B.1, Y32B12B.2, Y32B12B.8, Y32F6B.1, Y32G9A.11, Y32G9A.12, Y32G9A.13, Y32G9A.2, Y32G9A.5, Y32G9B.1, Y32H12A.1, Y32H12A.8, Y34B4A.10, Y34B4A.2, Y34D9A.3, Y35H6.3,
Y36E3A.2, Y37A1A.2, Y37A1A.3, Y37A1A.4, Y37B11A.3, Y37D8A.16, Y37D8A.19, Y37D8A.2, Y37D8A.3, Y37D8A.4, Y37D8A.5, Y37D8A.8, Y37E11AL.1, Y37E11AL.12, Y37E11AL.4, Y37E11AL.5, Y37E11AM.2, Y37E11AM.3, Y37E11B.1, Y37E11B.2, Y37E11B.5, Y37E3.17, Y37F4.3, Y37F4.5, Y37F4.6,
Y37F4.8, Y37H2A.1, Y37H2A.11, Y37H2A.12, Y37H2A.13, Y37H2A.14, Y37H2A.7, Y37H2C.4, Y37H9A.1, Y38A10A.11, Y38A10A.7, Y38C1AA.1, Y38C1AA.6, Y38C1AB.1, Y38C1AB.5, Y38C1BA.1, Y38C1BA.4, Y38E10A.1, Y38E10A.14, Y38E10A.24, Y38E10A.28, Y38E10A.3, Y38E10A.9, Y38F2AL.12, Y38F2AR.12,
Y38F2AR.13, Y38F2AR.3, Y38H6A.1, Y38H6A.3, Y38H6C.15, Y38H6C.21, Y38H6C.23, Y38H6C.25, Y38H6C.8, Y38H6C.9, Y38H8A.1, Y38H8A.12, Y38H8A.2, Y38H8A.4, Y38H8A.7, Y39A1A.10, Y39A1A.16, Y39A1A.17, Y39A1A.18, Y39A1A.20, Y39A1A.22, Y39A1A.27, Y39A1A.3, Y39A3A.4, Y39A3B.1,
Y39A3B.7, Y39A3CL.3, Y39A3CL.4, Y39A3CL.7, Y39B6A.13, Y39B6A.3, Y39B6A.34, Y39B6A.37, Y39B6A.41, Y39B6A.42, Y39B6A.43, Y39B6A.69, Y39B6A.7, Y39B6A.9, Y39C12A.9, Y39E4A.1, Y39E4B.13, Y39E4B.5, Y39F10A.2, Y39F10A.3, Y39G10AL.1, Y39G10AR.32, Y39G10AR.9, Y39G8B.5, Y39G8B.7,
Y39H10A.1, Y39H10A.5, Y39H10B.2, Y39H10B.3, Y40A1A.1, Y40A1A.2, Y40B10A.4, Y40B10A.5, Y40B10A.9, Y40B10B.1, Y40B1A.2, Y40C5A.4, Y40C7B.4, Y40H7A.3, Y40H7A.4, Y40H7A.9, Y41C4A.11, Y41C4A.12, Y41C4A.17, Y41C4A.18, Y41C4A.9, Y41D4A.3, Y41D4A.7, Y41D4B.1, Y41D4B.15,
Y41D4B.17, Y41D4B.24, Y41E3.19, Y41E3.22, Y41E3.6, Y41E3.7, Y41E3.8, Y41G9A.10, Y41G9A.5, Y42H9AR.2, Y42H9AR.4, Y42H9B.3, Y43B11AR.3, Y43C5A.2, Y43C5A.3, Y43D4A.1, Y43D4A.2, Y43D4A.3, Y43D4A.4, Y43D4A.6, Y43E12A.3, Y43F4B.10, Y43F8A.2, Y43F8B.1, Y43F8B.13,
Y43F8B.15, Y43F8B.17, Y43F8B.18, Y43F8B.19, Y43F8B.20, Y43F8B.22, Y43F8B.23, Y43F8B.24, Y43F8B.3, Y43F8B.7, Y43F8C.13, Y43F8C.16, Y43F8C.18, Y43F8C.5, Y43F8C.6, Y43F8C.9, Y43H11AL.1, Y44A6D.1, Y44A6D.3, Y44A6D.6, Y44F5A.1, Y45F10A.7, Y45F10B.12, Y45F10B.13, Y45F10B.3,
Y45F10C.2, Y45F10C.4, Y45F10C.6, Y45F10D.14, Y45F10D.16, Y45F10D.2, Y45F10D.6, Y45F3A.1, Y45F3A.5, Y45F3A.8, Y45F3A.9, Y45G12C.1, Y45G12C.10, Y45G12C.11, Y45G12C.4, Y45G5AL.1, Y45G5AM.9, Y46B2A.3, Y46C8AL.11, Y46D2A.1, Y46D2A.2, Y46E12A.2, Y46E12A.3, Y46E12A.5, Y46E12BL.2,
Y46E12BR.1, Y46G5A.28, Y46G5A.29, Y46G5A.34, Y46G5A.38, Y46G5A.8, Y46H3A.4, Y46H3C.4, Y46H3C.5, Y46H3C.7, Y46H3D.1, Y46H3D.8, Y47A7.2, Y47D3A.1, Y47D3A.13, Y47D3A.14, Y47D3A.32, Y47D3B.3, Y47D7A.11, Y47D7A.13, Y47D7A.2, Y47D7A.3, Y47D7A.6, Y47D7A.7, Y47D9A.5,
Y47G6A.13, Y47G6A.14, Y47G6A.15, Y47G6A.18, Y47G6A.19, Y47G6A.26, Y47G6A.33, Y47G6A.9, Y47G7B.2, Y47H10A.2, Y47H10A.5, Y47H9C.1, Y47H9C.12, Y47H9C.15, Y47H9C.9, Y48A5A.3, Y48A6B.3, Y48A6B.8, Y48A6C.4, Y48A6C.6, Y48A6C.8, Y48B6A.5, Y48C3A.20, Y48C3A.5, Y48D7A.1,
Y48E1B.8, Y48E1C.1, Y48E1C.2, Y48G10A.1, Y48G10A.2, Y48G10A.6, Y48G1BL.5, Y48G1BL.6, Y48G1BM.9, Y48G1C.11, Y48G1C.13, Y48G1C.7, Y48G8AL.12, Y48G8AL.13, Y48G8AL.16, Y48G8AL.7, Y48G8AR.2, Y48G9A.6, Y48G9A.7, Y49A10A.2, Y49E10.10, Y49E10.25, Y49E10.30, Y49F6B.14, Y49F6B.6,
Y49F6B.8, Y49F6C.2, Y49F6C.6, Y49F6C.8, Y49G5A.1, Y49G5B.1, Y4C6B.1, Y4C6B.2, Y4C6B.3, Y4C6B.4, Y4C6B.7, Y50C1A.2, Y50D4A.1, Y50D4A.4, Y50D4A.5, Y50D4C.5, Y50D4C.6, Y50E8A.10, Y50E8A.5, Y51A2A.12, Y51A2A.16, Y51A2B.16, Y51A2B.2, Y51A2D.13, Y51B9A.14,
Y51B9A.6, Y51B9A.8, Y51B9A.9, Y51F10.3, Y51F10.4, Y51F10.7, Y51H4A.1, Y51H4A.16, Y51H4A.21, Y51H4A.23, Y51H4A.5, Y51H4A.8, Y51H4A.935, Y51H4A.937, Y51H7BR.4, Y51H7BR.8, Y51H7C.10, Y51H7C.12, Y51H7C.15, Y51H7C.7, Y52B11A.10, Y52B11A.20, Y52B11A.3, Y52B11A.8, Y52B11B.1,
Y52D5A.2, Y52E8A.2, Y53C10A.6, Y53C12A.3, Y53C12A.6, Y53C12A.8, Y53C12B.1, Y53C12B.7, Y53F4A.2, Y53F4B.1, Y53F4B.16, Y53F4B.18, Y53F4B.20, Y53F4B.23, Y53F4B.24, Y53F4B.27, Y53F4B.39, Y53F4B.43, Y53F4B.51, Y53G8AL.1, Y53G8AM.2, Y53G8AM.4, Y53G8AM.6, Y53G8AM.7, Y53G8AR.1,
Y53G8AR.5, Y53G8AR.6, Y53G8AR.8, Y53G8AR.9, Y53H1A.7, Y53H1B.2, Y53H1C.3, Y54C5A.1, Y54E10A.10, Y54E10A.11, Y54E10A.13, Y54E10BL.3, Y54E10BR.2, Y54E2A.10, Y54E2A.4, Y54E2A.7, Y54E5A.2, Y54E5A.8, Y54F10AR.1, Y54F10AR.2, Y54F10BM.12, Y54F10BM.13, Y54F10BM.20, Y54F10BM.3, Y54F10BM.6,
Y54F10BM.9, Y54G11A.1, Y54G11A.14, Y54G11A.17, Y54G11A.3, Y54G2A.11, Y54G2A.15, Y54G2A.16, Y54G2A.19, Y54G2A.21, Y54G2A.24, Y54G2A.26, Y54G2A.32, Y54G2A.40, Y54G2A.41, Y54G2A.44, Y54G2A.48, Y54G2A.49, Y54G2A.57, Y54G9A.5, Y55B1AL.1, Y55B1AR.3, Y55B1AR.4, Y55B1BR.5, Y55B1BR.6,
Y55D5A.4, Y55F3AM.11, Y55F3AM.13, Y55F3AM.21, Y55F3AM.5, Y55F3AM.9, Y55F3AR.2, Y55F3BR.1, Y55F3BR.11, Y55F3BR.2, Y55F3BR.6, Y55F3C.13, Y56A3A.16, Y56A3A.2, Y56A3A.28, Y56A3A.30, Y56A3A.33, Y56A3A.6, Y56A3A.7, Y57A10A.1, Y57A10A.13, Y57A10A.2, Y57A10A.24, Y57A10A.27, Y57A10A.29,
Y57A10A.3, Y57A10A.31, Y57A10A.4, Y57A10A.5, Y57A10A.7, Y57A10A.8, Y57A10B.2, Y57A10B.6, Y57A10C.1, Y57A10C.10, Y57A10C.11, Y57A10C.9, Y57E12AL.2, Y57E12B.1, Y57E12B.10, Y57G11A.4, Y57G11A.5, Y57G11B.2, Y57G11B.6, Y57G11C.1130, Y57G11C.1131, Y57G11C.1143, Y57G11C.1144, Y57G11C.14, Y57G11C.18,
Y57G11C.20, Y57G11C.23, Y57G11C.3, Y57G11C.30, Y57G11C.33, Y57G11C.41, Y57G11C.43, Y57G11C.46, Y57G11C.48, Y57G11C.499, Y57G11C.5, Y57G11C.51, Y57G11C.7, Y57G7A.2, Y57G7A.8, Y58A7A.1, Y58A7A.2, Y58A7A.4, Y58A7A.5, Y59A8B.12, Y59A8B.19, Y59C2A.2, Y59E1B.1, Y59E9AL.36, Y59E9AL.4,
Y59E9AL.5, Y59E9AR.7, Y59H11AM.4, Y59H11AR.3, Y5F2A.3, Y5F2A.4, Y60A3A.21, Y60A3A.23, Y60A3A.24, Y60A3A.25, Y60A3A.8, Y60A9.3, Y60A9A.1, Y60C6A.1, Y60C6A.2, Y61A9LA.12, Y61A9LA.3, Y61A9LA.7, Y61B8A.6, Y62E10A.19, Y62E10A.20, Y62H9A.1, Y62H9A.10, Y62H9A.12, Y62H9A.13,
Y62H9A.14, Y62H9A.2, Y62H9A.8, Y64G10A.1, Y64G10A.10, Y64G10A.2, Y64G10A.7, Y64H9A.1, Y65A5A.2, Y65B4A.2, Y65B4A.4, Y65B4A.8, Y65B4BL.3, Y65B4BL.4, Y65B4BL.6, Y65B4BL.7, Y66A7A.7, Y66C5A.1, Y66C5A.2, Y66D12A.10, Y66D12A.11, Y66D12A.19, Y66D12A.24, Y66D12A.3, Y66D12A.30,
Y66D12A.7, Y66D12A.8, Y66H1A.5, Y67A10A.15, Y67A10A.7, Y67A6A.1, Y67D2.5, Y67D8B.2, Y67D8B.3, Y67D8C.1, Y67D8C.2, Y67D8C.4, Y67D8C.6, Y67D8C.9, Y67H2A.10, Y67H2A.2, Y68A4A.10, Y68A4B.3, Y69A2AL.2, Y69A2AR.12, Y69A2AR.14, Y69A2AR.16, Y69A2AR.25, Y69A2AR.28, Y69E1A.1,
Y69E1A.3, Y69E1A.4, Y69E1A.8, Y69H2.1, Y69H2.7, Y69H2.9, Y6B3B.1, Y6B3B.9, Y6D1A.2, Y6E2A.1, Y6E2A.10, Y6E2A.4, Y6E2A.5, Y6G8.14, Y6G8.15, Y6G8.16, Y6G8.2, Y6G8.9, Y70C5A.3, Y70C5B.2, Y70G10A.3, Y71A12B.10, Y71A12B.11, Y71A12B.15, Y71A12B.2,
Y71F9AL.10, Y71F9AL.2, Y71F9AL.6, Y71F9AL.7, Y71F9AM.8, Y71F9B.1, Y71F9B.14, Y71F9B.2, Y71F9B.9, Y71G10AR.1, Y71G10AR.4, Y71G12B.10, Y71G12B.2, Y71G12B.23, Y71G12B.27, Y71G12B.28, Y71G12B.30, Y71G12B.32, Y71G12B.35, Y71G12B.5, Y71H2AM.11, Y71H2AM.12, Y71H2AM.14, Y71H2AM.25, Y71H2AM.6,
Y71H2AR.2, Y71H2B.11, Y71H2B.2, Y73B3A.1, Y73B3A.10, Y73B3A.11, Y73B3A.18, Y73B3A.4, Y73B3A.9, Y73B3B.1, Y73B3B.3, Y73B6A.1, Y73B6A.2, Y73B6A.3, Y73B6BL.12, Y73B6BL.20, Y73B6BL.22, Y73B6BL.23, Y73B6BL.270, Y73B6BL.28, Y73B6BL.29, Y73B6BL.31, Y73B6BL.37, Y73B6BL.45, Y73C8B.1,
Y73C8B.5, Y73C8C.10, Y73C8C.12, Y73C8C.8, Y73E7A.3, Y73E7A.5, Y73E7A.6, Y73F4A.1, Y73F4A.2, Y73F8A.1159, Y73F8A.20, Y73F8A.22, Y73F8A.26, Y73F8A.32, Y73F8A.33, Y73F8A.35, Y73F8A.36, Y74C10AR.2, Y75B12B.10, Y75B12B.3, Y75B8A.10, Y75B8A.31, Y75B8A.33, Y75B8A.34, Y75B8A.37,
Y75B8A.39, Y75B8A.6, Y75B8A.7, Y75B8A.8, Y75D11A.6, Y76B12C.3, Y76B12C.4, Y76B12C.6, Y76B12C.9, Y77E11A.12, Y77E11A.16, Y77E11A.3, Y77E11A.7, Y79H2A.12, Y79H2A.3, Y79H2A.4, Y7A5A.13, Y7A5A.3, Y7A5A.5, Y7A5A.6, Y7A5A.9, Y80D3A.8, Y81B9A.2, Y81B9A.3, Y81B9A.4,
Y81G3A.1, Y81G3A.4, Y81G3A.6, Y82E9BL.1, Y82E9BL.18, Y82E9BL.19, Y82E9BL.2, Y82E9BL.3, Y82E9BR.1, Y82E9BR.10, Y82E9BR.2, Y82E9BR.22, Y82E9BR.5, Y87G2A.16, Y87G2A.19, Y87G2A.2, Y87G2A.20, Y8A9A.2, Y8A9A.3, Y92H12A.2, Y92H12A.3, Y92H12A.5, Y92H12BL.1, Y92H12BR.2, Y92H12BR.3,
Y92H12BR.4, Y94A7B.11, Y94H6A.2, Y94H6A.3, Y94H6A.5, Y95B8A.2, Y95B8A.4, Y95D11A.3, Y97E10AR.1, Y97E10AR.2, Y97E10AR.3, Y9C2UA.1, Y9C2UA.2, Y9C9A.13, Y9C9A.16, Y9C9A.17, Y9C9A.8, yap-1, yars-1, yif-1, ythc-2, zag-1, ZC123.1, ZC13.1, ZC13.10,
ZC13.2, ZC132.2, ZC132.3, ZC132.8, ZC132.9, ZC15.1, ZC15.5, ZC155.2, ZC178.2, ZC190.10, ZC190.2, ZC190.4, ZC190.5, ZC190.7, ZC196.1, ZC196.2, ZC196.5, ZC196.8, ZC196.9, ZC204.12, ZC204.13, ZC204.6, ZC21.10, ZC21.6, ZC21.8,
ZC21.9, ZC239.13, ZC239.14, ZC239.17, ZC239.20, ZC239.21, ZC239.3, ZC239.5, ZC239.6, ZC247.1, ZC247.2, ZC250.2, ZC250.4, ZC262.1, ZC266.1, ZC317.6, ZC317.7, ZC328.5, ZC373.2, ZC374.2, ZC395.11, ZC395.5, ZC404.16, ZC404.7, ZC412.4,
ZC412.5, ZC412.9, ZC434.4, ZC434.8, ZC434.9, ZC443.1, ZC443.7, ZC449.1, ZC449.2, ZC449.4, ZC449.5, ZC449.7, ZC455.1, ZC477.10, ZC477.2, ZC477.4, ZC477.7, ZC487.1, ZC487.2, ZC487.3, ZC506.1, ZC513.1, ZC513.2, ZC53.4, ZC581.10,
ZC581.3, ZC581.7, ZC581.9, ZC8.6, ZC84.1, ZC84.6, zfp-1, zfp-2, zfr-1, zfyv-19, zgpa-1, zhit-1, zif-1, zig-10, zig-11, zig-12, zig-2, zig-3, zig-6, zig-8, zim-3, zip-1, zip-10, zip-12, zip-3,
zip-5, zip-6, zip-7, zip-8, zip-9, zipt-13, zipt-2.1, zipt-2.3, zipt-3, zipt-7.1, zipt-9, ZK1010.10, ZK1010.2, ZK105.1, ZK105.3, ZK105.5, ZK105.6, ZK1053.1, ZK1053.2, ZK1053.3, ZK1053.4, ZK1053.6, ZK1053.7, ZK1055.2, ZK1055.3,
ZK1055.4, ZK1055.5, ZK1055.6, ZK1058.3, ZK1058.9, ZK1067.4, ZK1086.2, ZK1098.11, ZK1098.12, ZK1098.2, ZK1098.3, ZK1098.6, ZK1098.9, ZK112.5, ZK1127.12, ZK1127.3, ZK1127.5, ZK1128.3, ZK121.2, ZK1225.4, ZK1225.5, ZK1236.5, ZK1236.9, ZK1240.1, ZK1240.11,
ZK1240.3, ZK1240.4, ZK1240.5, ZK1240.8, ZK1240.9, ZK1248.17, ZK1248.20, ZK1251.3, ZK1290.1, ZK1290.10, ZK1290.11, ZK1290.13, ZK1290.14, ZK1290.15, ZK1290.5, ZK1307.1, ZK1307.8, ZK1307.9, ZK131.11, ZK1320.13, ZK1320.2, ZK1320.7, ZK1320.9, ZK154.4, ZK154.6,
ZK177.1, ZK177.2, ZK177.9, ZK180.6, ZK185.1, ZK185.4, ZK185.5, ZK218.3, ZK218.4, ZK218.7, ZK218.8, ZK228.13, ZK228.3, ZK228.4, ZK250.2, ZK262.19, ZK262.2, ZK262.20, ZK262.4, ZK265.7, ZK287.1, ZK287.7, ZK328.6, ZK353.2, ZK353.4,
ZK353.9, ZK354.3, ZK354.6, ZK354.7, ZK354.9, ZK355.3, ZK380.2, ZK380.4, ZK381.58, ZK39.10, ZK402.5, ZK418.10, ZK418.13, ZK418.2, ZK418.5, ZK418.7, ZK430.5, ZK470.14, ZK470.2, ZK470.6, ZK484.3, ZK484.6, ZK484.7, ZK512.10, ZK512.7,
ZK524.4, ZK54.3, ZK546.3, ZK546.4, ZK546.5, ZK563.7, ZK593.2, ZK593.3, ZK593.9, ZK596.2, ZK6.6, ZK6.8, ZK616.1, ZK616.3, ZK622.1, ZK622.4, ZK622.5, ZK632.10, ZK632.11, ZK632.14, ZK632.2, ZK637.12, ZK637.4, ZK662.2, ZK662.5,
ZK662.6, ZK666.1, ZK666.11, ZK666.12, ZK666.15, ZK666.4, ZK666.8, ZK669.2, ZK669.5, ZK673.11, ZK673.4, ZK673.5, ZK678.3, ZK682.7, ZK686.1, ZK686.2, ZK686.5, ZK686.6, ZK688.1, ZK688.10, ZK688.11, ZK688.12, ZK688.4, ZK697.1, ZK697.14,
ZK721.4, ZK742.6, ZK757.10, ZK783.5, ZK783.7, ZK795.2, ZK795.3, ZK809.5, ZK809.8, ZK813.1, ZK813.2, ZK813.6, ZK813.7, ZK822.1, ZK822.10, ZK822.9, ZK829.1, ZK829.7, ZK84.2, ZK84.5, ZK849.1, ZK849.6, ZK856.14, ZK856.18, ZK856.4,
ZK856.7, ZK858.2, ZK858.5, ZK858.8, ZK863.1, ZK863.8, ZK892.4, ZK892.6, ZK896.4, ZK896.5, ZK899.2, ZK899.3, ZK899.6, ZK909.6, ZK909.7, ZK930.5, ZK930.6, ZK930.7, ZK938.1, ZK938.10, ZK938.3, ZK945.4, ZK945.6, ZK945.7, ZK945.8,
ZK970.8, ZK973.11, ZK973.4, ZK973.9, ZK993.2, ZK994.6, zmp-1, zmp-3, zmp-6, znf-207, znf-706, znf-782, ztf-1, ztf-11, ztf-13, ztf-15, ztf-16, ztf-17, ztf-18, ztf-2, ztf-22, ztf-26, ztf-27, ztf-28, ztf-29,
ztf-3, ztf-31, ztf-6, ztf-9, zyg-1, zyg-11, zyg-8, zyg-9, zzz-1

Transcription factor: mab-3 (Protein male abnormal 3)
